# endodeoxyribonuclease complex

Organism: Macaca mulatta
Source: Gene Ontology annotations
Aspect: cellular component
Evidence codes: IBA biological aspect of ancestor; IEA electronic annotation

A protein complex which is capable of endodeoxyribonuclease activity.

Genes annotated directly (4):
- EME2 (essential meiotic structure-specific endonuclease subunit 2): part of, IEA
- MUS81 (MUS81 structure-specific endonuclease subunit): part of, IEA
- EME1 (essential meiotic structure-specific endonuclease 1): part of, IEA
- RAG1 (recombination activating 1): part of, IBA

Further genes annotated to more specific terms (1):
SLX4

Identifier: GO:1905347
Parent terms: is a endonuclease complex
Child terms with annotated genes: Holliday junction resolvase complex (4)
